GO term: regulation of gastrulation
Species: Macaca mulatta
Database: Gene Ontology annotations
Description: Any process that modulates the rate or extent of gastrulation. Gastrulation is the complex and coordinated series of cellular movements that occurs at the end of cleavage during embryonic development of most animals.
Identifier: GO:0010470
Parent terms: is a regulation of anatomical structure morphogenesis; is a regulation of embryonic development
Regulates: regulates gastrulation
Child terms with annotated genes: positive regulation of gastrulation (3)
Aspect: biological process
Evidence codes: IEA electronic annotation

Genes annotated directly (2):
- POGLUT1 (protein O-glucosyltransferase 1): involved in, IEA
- CRB2 (crumbs cell polarity complex component 2): involved in, IEA

Further genes annotated to more specific terms (3):
- TENM4 (teneurin transmembrane protein 4)
- LHX1 (LIM homeobox 1)
- OSR1 (odd-skipped related transcription factor 1)
